Set: proteasome
Organism: Homo sapiens
Source: Harmonizome dataset KEGG Pathways
Set type: pathway
Association: protein-pathway associations from curated pathways
Measurement: association by literature curation
A large multisubunit complex which catalyzes protein degradation, found in eukaryotes, archaea and some bacteria. In eukaryotes, this complex consists of the barrel shaped proteasome core complex and one or two associated proteins or complexes that act in regulating entry into or exit from the core. (Gene Ontology, GO_0000502)
Link: http://www.genome.jp/kegg/pathway/hsa/hsa03050.html

Genes (22):
- PSMB6 (proteasome 20S subunit beta 6)
- PSMA5 (proteasome 20S subunit alpha 5)
- PSMD11 (proteasome 26S subunit, non-ATPase 11)
- PSMA7 (proteasome 20S subunit alpha 7)
- PSMA4 (proteasome 20S subunit alpha 4)
- PSMB7 (proteasome 20S subunit beta 7)
- PSMD6 (proteasome 26S subunit, non-ATPase 6)
- PSMD1 (proteasome 26S subunit, non-ATPase 1)
- PSMA3 (proteasome 20S subunit alpha 3)
- PSMC3 (proteasome 26S subunit, ATPase 3)
- PSMA6 (proteasome 20S subunit alpha 6)
- PSMD2 (proteasome 26S subunit ubiquitin receptor, non-ATPase 2)
- PSMC2 (proteasome 26S subunit, ATPase 2)
- PSMB3 (proteasome 20S subunit beta 3)
- PSMD12 (proteasome 26S subunit, non-ATPase 12)
- PSMA2 (proteasome 20S subunit alpha 2)
- PSMD13 (proteasome 26S subunit, non-ATPase 13)
- PSMB2 (proteasome 20S subunit beta 2)
- PSMB1 (proteasome 20S subunit beta 1)
- PSMA1 (proteasome 20S subunit alpha 1)
- PSMB4 (proteasome 20S subunit beta 4)
- PSMB5 (proteasome 20S subunit beta 5)
